GO Molecular Function 2026
Organism: Homo sapiens
Source: Enrichr
Each entry lists genes annotated to a Gene Ontology molecular function.

CCL11, CCL24, CCL26, CCL27, NARS1 (CCR3 Chemokine Receptor Binding (GO:0031728))
SLC10A1, SLC10A2, SLC10A3, SLC10A4, SLC10A5, SLC10A6 (Bile Acid:Sodium Symporter Activity (GO:0008508))
ENPP3, NUDT10, NUDT11, NUDT3, NUDT4, NUDT4B (Bis(5'-adenosyl)-pentaphosphatase Activity (GO:0034432))
APEH, ASRGL1, BACE1, GGH, GGT1, GGT5, GGT7, UCHL1 (Omega Peptidase Activity (GO:0008242))
A2M, ACKR3, ACKR5, CXCR1, CXCR2, CXCR3, HMGB1 (C-X-C Chemokine Binding (GO:0019958))
ACKR3, CXCR1, CXCR2, CXCR4, GPR25, GPR35 (C-X-C Chemokine Receptor Activity (GO:0016494))
ACAA2, ACAT1, ACAT2, GCAT, HADHA, HADHB (C-acetyltransferase Activity (GO:0016453))
CXCR4, IQGAP3, MYH8, MYLK2, MYOC, SPATA6 (Myosin Light Chain Binding (GO:0032027))
DNAJA1, HSPA1A, HSPA1B, HSPA8, PINK1 (C3HC4-type RING Finger Domain Binding (GO:0055131))
ABCA12, APOA1, APOA2, CDC42, NR1H2, PCSK9 (Apolipoprotein Receptor Binding (GO:0034190))
PRKAA1, PRKACA, PRKACB, PRKACG, PRKAG1, PRKX (CAMP-dependent Protein Kinase Activity (GO:0004691))
CCL23, CCL3, CCL4, CCL5, CCL7, CREB3 (CCR1 Chemokine Receptor Binding (GO:0031726))
CCL3, CCL4, CCL5, CNIH4, NES (CCR5 Chemokine Receptor Binding (GO:0031730))
MDH1, MDH1B, MDH2, ME1, ME2, ME3 (Malate Dehydrogenase Activity (GO:0016615))
CD22, CD74, HLA-DRB1, IL16, LCK, PLSCR1, PLSCR4, SPG21 (CD4 Receptor Binding (GO:0042609))
PPM1A, PPM1F, PPP3CA, PPP3CB, PPP3CC (Calmodulin-dependent Protein Phosphatase Activity (GO:0033192))
ATP11A, ATP11C, ATP8A1, ATP8A2, ATP8B1, CDC50A, CDC50B (Aminophospholipid Flippase Activity (GO:0015247))
CXCL10, CXCL11, CXCL13, CXCL9, PF4 (CXCR3 Chemokine Receptor Binding (GO:0048248))
APP, CALCR, CALCRL, RAMP1, RAMP2 (Calcitonin Family Binding (GO:0097644))
CALCR, CALCRL, RAMP1, RAMP2, RAMP3 (Calcitonin Family Receptor Activity (GO:0097642))
A2M, HAX1, IL1RAPL1, IL1RN, IL36RN, NLRP7, PXDN, TRIM16 (Interleukin-1 Binding (GO:0019966))
PRKCA, PRKCB, PRKCD, PRKCG, PRKCZ (Calcium,diacylglycerol-dependent Serine/Threonine Kinase Activity (GO:0004698))
ACSF3, ACSM1, ACSM2B, SUCLA2, SUCLG1 (Acid-thiol Ligase Activity (GO:0016878))
CAMK2G, PPM1A, PPM1F, PPP3CA, PPP3CB, PPP3CC, PPP3R1 (Calcium-dependent Protein Serine/Threonine Phosphatase Activity (GO:0004723))
PPP3R1, PPP3R2, RCAN1, RCAN2, RCAN3 (Calcium-dependent Protein Serine/Threonine Phosphatase Regulator Activity (GO:0008597))
BNIP1, PKD2, RYR1, RYR2, RYR3 (Calcium-induced Calcium Release Activity (GO:0048763))
FGF17, FGF18, FGF23, FGF8, NPTN, NRXN1 (Type 1 Fibroblast Growth Factor Receptor Binding (GO:0005105))
ACOX1, ACOXL, CPOX, CRAT, PPOX (Oxidoreductase Activity, Acting on the CH-CH Group of Donors, Oxygen as Acceptor (GO:0016634))
CX3CR1, ITGA4, ITGAV, ITGB1, ITGB3 (C-X3-C Chemokine Binding (GO:0019960))
SLC17A5, SLC2A10, SLC2A9, SLC45A1, SLC45A2, SLC45A3, SLC45A4 (Carbohydrate:proton Symporter Activity (GO:0005351))
CNOT12, HIF1AN, KIF21A, SHANK1, TERF1 (Ankyrin Repeat Binding (GO:0071532))
JMJD6, KDM1A, KDM7A, PHF2, PHF8, RAD23A, RAD23B, RSBN1 (Histone H4 Demethylase Activity (GO:0141058))
ATP6AP1, ATP6V0C, ATP6V0D1, ATP6V1A, ATP6V1D, ATP6V1E1, ELMO1 (Guanyl Nucleotide Exchange Factor Activator Activity (GO:0160124))
CLIP3, EPDR1, MAG, PSAP, RTN4R (Ganglioside Binding (GO:0035594))
ASTE1, DCLRE1C, ERCC1, ERCC4, MRE11, RAD50, RBBP8, SETMAR (Single-stranded DNA Endonuclease Activity (GO:0000014))
SLC13A1, SLC13A4, SLC26A1, SLC26A6, SLC26A8, UCP2 (Secondary Active Sulfate Transmembrane Transporter Activity (GO:0008271))
FBL, FBLL1, NAT10, NSUN4, TSR3 (Catalytic Activity, Acting on a rRNA (GO:0140102))
SLC6A1, SLC6A11, SLC6A12, SLC6A13, SLC6A6, SLC6A8 (Gamma-aminobutyric Acid:Sodium:Chloride Symporter Activity (GO:0005332))
DSC2, DSG2, DSP, JUP, PKP2 (Cell Adhesive Protein Binding Inv in Bundle of His cell-Purkinje Myocyte Communication (GO:0086083))
P2RX1, P2RX2, P2RX3, P2RX4, P2RX5, P2RX6, P2RX7 (Extracellularly ATP-gated Monoatomic Cation Channel Activity (GO:0004931))
